Compound: miconazole
Species: Homo sapiens
Database: DSigDB
Evidence: approved drug, PubChem bioassay activity

Targets (56):
- CHRM4 (cholinergic receptor muscarinic 4): IC50 3.197 uM
- AHR (aryl hydrocarbon receptor): AhR Potency (uM) 12.2649 uM
- ADRB3 (adrenoceptor beta 3): IC50 5.482 uM
- DRD1 (dopamine receptor D1): IC50 6.247 uM
- CYP17A1 (cytochrome P450 family 17 subfamily A member 1): Ki 0.243 uM
- OPRM1 (opioid receptor mu 1): IC50 6.059 uM
- HTR6 (5-hydroxytryptamine receptor 6): IC50 10.887 uM
- ADORA3 (adenosine A3 receptor): IC50 2.811 uM
- ACHE (acetylcholinesterase (Yt blood group)): IC50 18.659 uM
- GRM6 (glutamate metabotropic receptor 6): IC50 6.5 uM
- TACR1 (tachykinin receptor 1): IC50 6.813 uM
- CHRM2 (cholinergic receptor muscarinic 2): IC50 4.336 uM
- CNR1 (cannabinoid receptor 1): IC50 21.05 uM
- HCRTR1 (hypocretin receptor 1)
- KCNK3 (potassium two pore domain channel subfamily K member 3)
- DRD4 (dopamine receptor D4): IC50 15.27 uM
- EGFR (epidermal growth factor receptor): IC50 29.256 uM
- IDH1 (isocitrate dehydrogenase (NADP(+)) 1): Potency 23.1093 uM
- DRD3 (dopamine receptor D3): IC50 3.199 uM
- AGTR2 (angiotensin II receptor type 2): IC50 23.986 uM
- MC5R (melanocortin 5 receptor): IC50 22.607 uM
- VDR (vitamin D receptor): Potency 79.4328 uM
- HTR2B (5-hydroxytryptamine receptor 2B): IC50 5.545 uM
- CYP3A4 (cytochrome P450 family 3 subfamily A member 4): IC50 0.1 uM; Potency 0.5012 uM
- ADRA1D (adrenoceptor alpha 1D): IC50 3.046 uM
- CHRM3 (cholinergic receptor muscarinic 3): IC50 3.154 uM
- CYP2D6 (cytochrome P450 family 2 subfamily D member 6 (gene/pseudogene)): Potency 1.0 uM; IC50 1.0 uM
- CYP2C9 (cytochrome P450 family 2 subfamily C member 9): IC50 0.2 uM; Potency 0.3162 uM
- MC3R (melanocortin 3 receptor): IC50 18.485 uM
- HRH2 (histamine receptor H2): IC50 6.75 uM
- ADRA2B (adrenoceptor alpha 2B): IC50 3.598 uM
- HTR2A (5-hydroxytryptamine receptor 2A): IC50 3.907 uM
- SLC6A3 (solute carrier family 6 member 3): IC50 1.701 uM
- CYP2C19 (cytochrome P450 family 2 subfamily C member 19): IC50 0.016 uM; Potency 0.0251 uM
- ADRA2A (adrenoceptor alpha 2A): IC50 3.966 uM
- ADORA1 (adenosine A1 receptor): IC50 12.519 uM
- CYP1A2 (cytochrome P450 family 1 subfamily A member 2)
- ERBB2 (erb-b2 receptor tyrosine kinase 2): IC50 27.43 uM
- HTR2C (5-hydroxytryptamine receptor 2C): IC50 5.314 uM
- MC4R (melanocortin 4 receptor): IC50 12.448 uM
- SLC6A2 (solute carrier family 6 member 2): IC50 2.939 uM
- OPRD1 (opioid receptor delta 1): IC50 3.387 uM
- HSP90AA1 (heat shock protein 90 alpha family class A member 1): AC50_uM 0.195 uM
- TBXAS1 (thromboxane A synthase 1): IC50 0.263 uM
- CHRM1 (cholinergic receptor muscarinic 1): IC50 3.971 uM
- CYP51A1 (cytochrome P450 family 51 subfamily A member 1): IC50 0.2 uM
- ADORA2A (adenosine A2a receptor): IC50 14.253 uM
- SLC6A4 (solute carrier family 6 member 4): IC50 0.778 uM
- TACR2 (tachykinin receptor 2): IC50 4.839 uM
- TDP1 (tyrosyl-DNA phosphodiesterase 1): Potency 14.581 uM
- DRD2 (dopamine receptor D2): IC50 12.504 uM
- ADRB1 (adrenoceptor beta 1): IC50 12.635 uM
- FYN (FYN proto-oncogene, Src family tyrosine kinase): IC50 4.16 uM
- OPRK1 (opioid receptor kappa 1): IC50 6.594 uM
- PTGS2 (prostaglandin-endoperoxide synthase 2): IC50 25.844 uM
- CYP19A1 (cytochrome P450 family 19 subfamily A member 1): IC50 0.6 uM; Potency 7.1669 uM
